Organism: Homo sapiens
Source: Enrichr library Jensen DISEASES
Set type: genes associated with a disease
Resource: http://diseases.jensenlab.org/

Genes (20):
SELENOS TADA3 SELENOK SELENON TMEM126A SELENOV TST BORA SELENOI MSRB1 SSRP1 NR4A1 C21orf91 NUCB1 MSRB2 NDUFA9 SETBP1 FUT2 SELENOH EPHX2

Set: Staphyloenterotoxemia
